Organism: Rattus norvegicus
Source: Alliance of Genome Resources disease annotations
Evidence codes: IDA direct assay; IEA electronic annotation

Associated genes (154):
- Adamts13: marker via orthology, IEA based on ADAMTS13 (Hsa)
- Ager: implicated via orthology, IEA based on AGER (Hsa)
- Apoa1: implicated via orthology, IEA based on APOA1 (Hsa)
- Bank1: implicated via orthology, IEA based on BANK1 (Hsa)
- Blk: implicated via orthology, IEA based on BLK (Hsa)
- C1qa: implicated via orthology, IEA based on C1qa (Mmu)
- C2: marker via orthology, IEA based on C2 (Hsa)
- C3: implicated via orthology, IEA based on C3 (Hsa)
- C4a: implicated via orthology, IEA based on C4A (Hsa), C4b (Mmu)
- C4b: implicated via orthology, IEA based on C4B (Hsa), C4b (Mmu)
- Ca1: implicated via orthology, IEA based on CA1 (Hsa)
- Ca2: implicated via orthology, IEA based on CA2 (Hsa)
- Cast: implicated via orthology, IEA based on CAST (Hsa)
- Ccl12: implicated via orthology, IEA based on CCL2 (Hsa)
- Ccl2: implicated via orthology, IEA based on CCL2 (Hsa)
- Ccl4 (C-C motif chemokine ligand 4): marker via orthology, IEA based on CCL4 (Hsa)
- Ccr3: marker via orthology, IEA based on CCR3 (Hsa)
- Ccr5: marker via orthology, IEA based on CCR5 (Hsa)
- Cd40: implicated via orthology, IEA based on CD40 (Hsa)
- Cd40lg: implicated via orthology, IEA based on Cd40lg (Mmu) | marker via orthology, IEA based on CD40LG (Hsa)
- Cd46: marker via orthology, IEA based on CD46 (Hsa)
- Cd46l1: marker via orthology, IEA based on CD46 (Hsa)
- Cd80: marker via orthology, IEA based on CD80 (Hsa)
- Cdkn1a: implicated via orthology, IEA based on Cdkn1a (Mmu)
- Cfb: marker via orthology, IEA based on C2 (Hsa)
- Cfh: implicated via orthology, IEA based on CFH (Hsa)
- Chaf1a: implicated via orthology, IEA based on CHAF1A (Hsa)
- Ciita: implicated via orthology, IEA based on CIITA (Hsa)
- Clu: marker via orthology, IEA based on CLU (Hsa)
- Cr2: implicated via orthology, IEA based on CR2 (Hsa)
- Crp: implicated via orthology, IEA based on CRP (Hsa)
- Ctla4: implicated via orthology, IEA based on CTLA4 (Hsa)
- Cx3cr1: marker via orthology, IEA based on CX3CR1 (Hsa)
- Cxcr2: marker via orthology, IEA based on CXCR2 (Hsa)
- Cyp1a1: implicated via orthology, IEA based on CYP1A1 (Hsa)
- Def6: implicated via orthology, IEA based on Def6 (Mmu)
- Dnase1: implicated via orthology, IEA based on Dnase1 (Mmu); IEA based on DNASE1 (Hsa)
- Dnase1l3: implicated via orthology, IEA based on DNASE1L3 (Hsa)
- Dnmt1: marker via orthology, IEA based on DNMT1 (Hsa)
- Eln: implicated via orthology, IEA based on ELN (Hsa)
- Ep300: implicated via orthology, IEA based on Ep300 (Mmu)
- Epor (erythropoietin receptor): implicated via orthology, IEA based on EPOR (Hsa)
- Esr2: marker via orthology, IEA based on ESR2 (Hsa) | implicated via orthology, IEA based on ESR2 (Hsa)
- F2: implicated via orthology, IEA based on F2 (Hsa)
- Fas: implicated via orthology, IEA based on FAS (Hsa); IEA based on Fas (Mmu) | marker via orthology, IEA based on FAS (Hsa)
- Fcgr2a: implicated via orthology, IEA based on FCGR2A (Hsa)
- Fcgr2al1: implicated via orthology, IEA based on FCGR2A (Hsa)
- Fcgr2b: implicated via orthology, IEA based on FCGR2B (Hsa), Fcgr2b (Mmu); IEA based on FCGR2B (Hsa)
- Fcgr3a (Fc gamma receptor 3A): implicated via orthology, IEA based on FCGR3A (Hsa) | marker via orthology, IEA based on FCGR3A (Hsa)
- Gadd45a: implicated via orthology, IEA based on Gadd45a (Mmu)
- Gstm1: implicated via orthology, IEA based on GSTM1 (Hsa)
- Gstm2 (glutathione S-transferase mu 2): implicated via orthology, IEA based on GSTM1 (Hsa)
- Hspa1a: implicated via orthology, IEA based on HSPA1A (Hsa)
- Hspa1l: implicated via orthology, IEA based on HSPA1L (Hsa)
- Hspd1: marker via orthology, IEA based on HSPD1 (Hsa)
- Hspd1l1: marker via orthology, IEA based on HSPD1 (Hsa)
- Ifih1: implicated via orthology, IEA based on Ifih1 (Mmu)
- Ifng: marker via orthology, IEA based on IFNG (Hsa)
- Ikzf3: implicated via orthology, IEA based on Ikzf3 (Mmu)
- Il10: implicated via orthology, IEA based on IL10 (Hsa)
- Il13: marker via orthology, IEA based on IL13 (Hsa)
- Il17a: marker via orthology, IEA based on IL17A (Hsa)
- Il1b: implicated via orthology, IEA based on IL1B (Hsa)
- Il1rn: marker via orthology, IEA based on IL1RN (Hsa)
- Il2: implicated via orthology, IEA based on IL2 (Hsa)
- Il21: implicated via orthology, IEA based on IL21 (Hsa)
- Il21r: implicated via orthology, IEA based on IL21R (Hsa)
- Il23r: marker via orthology, IEA based on IL23R (Hsa)
- Il5: marker via orthology, IEA based on IL5 (Hsa)
- Ina: implicated via orthology, IEA based on INA (Hsa)
- Inpp5d: implicated via orthology, IEA based on Inpp5d (Mmu)
- Irf5: implicated via orthology, IEA based on IRF5 (Hsa)
- Irf8: implicated via orthology, IEA based on IRF8 (Hsa)
- Jak1: implicated via orthology, IEA based on Jak1 (Mmu)
- Junb: implicated via orthology, IEA based on Junb (Mmu)
- Klkb1: implicated via orthology, IEA based on KLKB1 (Hsa)
- Lbr: implicated via orthology, IEA based on Lbr (Mmu)
- Ldlr: marker via orthology, IEA based on LDLR (Hsa)
- LOC102555453: implicated via orthology, IEA based on RPL12 (Hsa)
- Lyn (LYN proto-oncogene, Src family tyrosine kinase): implicated via orthology, IEA based on Lyn (Mmu)
- Man2a1: implicated via orthology, IEA based on Man2a1 (Mmu)
- Mbl2: implicated via orthology, IEA based on MBL2 (Hsa)
- Mims2: implicated via orthology, IEA based on Mims2 (Mmu)
- Mir146a: marker via orthology, IEA based on MIR146A (Hsa)
- Mir23b: marker via orthology, IEA based on MIR23B (Hsa)
- Mki67: marker via orthology, IEA based on MKI67 (Hsa)
- Mmd: marker via orthology, IEA based on MMD (Hsa)
- Mmp1: marker via orthology, IEA based on MMP1 (Hsa)
- Mmp1b: marker via orthology, IEA based on MMP1 (Hsa)
- mt-Atp6: implicated via orthology, IEA based on MT-ATP6 (Hsa)
- Mta2: implicated via orthology, IEA based on Mta2 (Mmu)
- Nat1: implicated via orthology, IEA based on NAT2 (Hsa)
- Nat2: implicated via orthology, IEA based on NAT2 (Hsa)
- Nat3: implicated via orthology, IEA based on NAT2 (Hsa)
- Nod2: implicated via orthology, IEA based on NOD2 (Hsa) | marker via orthology, IEA based on NOD2 (Hsa)
- P2ry12: marker via orthology, IEA based on P2RY12 (Hsa)
- Pdcd1: implicated via orthology, IEA based on PDCD1 (Hsa), Pdcd1 (Mmu)
- Pgf: marker via orthology, IEA based on PGF (Hsa)
- Pld4: implicated via orthology, IEA based on PLD4 (Hsa), Pld4 (Mmu)
- Polb: implicated via orthology, IEA based on Polb (Mmu)
- Pparg: implicated via orthology, IEA based on Pparg (Mmu)
- Ppp2r2b (protein phosphatase 2, regulatory subunit B, beta): marker via orthology, IEA based on PPP2R2B (Hsa)
- Prdm1: implicated via orthology, IEA based on Prdm1 (Mmu)
- Prf1: marker via orthology, IEA based on PRF1 (Hsa)
- Ptpn22: implicated via orthology, IEA based on PTPN22 (Hsa)
- Ptprc: implicated via orthology, IEA based on Ptprc (Mmu)
- Rasgrp1 (RAS guanyl releasing protein 1): implicated via orthology, IEA based on Rasgrp1 (Mmu)
- Rassf5: implicated via orthology, IEA based on Rassf5 (Mmu)
- Rc3h1: implicated via orthology, IEA based on Rc3h1 (Mmu)
- Retn (resistin): marker via orthology, IEA based on RETN (Hsa)
- Ro60: implicated via orthology, IEA based on Ro60 (Mmu)
- Rpl12: implicated via orthology, IEA based on RPL12 (Hsa)
- Rpl12-ps1: implicated via orthology, IEA based on RPL12 (Hsa)
- Rpl12-ps2: implicated via orthology, IEA based on RPL12 (Hsa)
- Rpl14: implicated via orthology, IEA based on RPL14 (Hsa)
- Rpl14l1: implicated via orthology, IEA based on RPL14 (Hsa)
- Rpl14l2: implicated via orthology, IEA based on RPL14 (Hsa)
- RT1-B: implicated via orthology, IEA based on HLA-DQB1 (Hsa)
- RT1-Bb: implicated via orthology, IEA based on HLA-DQB1 (Hsa)
- RT1-Db1: implicated via orthology, IEA based on HLA-DRB1 (Hsa)
- RT1-Db2: implicated via orthology, IEA based on HLA-DRB1 (Hsa)
- Rxra: implicated via orthology, IEA based on Rxra (Mmu)
- Sell: marker via orthology, IEA based on SELL (Hsa)
- Selp: marker via orthology, IEA based on SELP (Hsa)
- Sftpd: marker via orthology, IEA based on SFTPD (Hsa)
- Slc11a1: implicated via orthology, IEA based on SLC11A1 (Hsa)
- Snrnp70: implicated via orthology, IEA based on SNRNP70 (Hsa)
- Snrpc: implicated via orthology, IEA based on SNRPC (Hsa)
- Snrpc-ps3 (small nuclear ribonucleoprotein polypeptide C, pseudogene 3): implicated via orthology, IEA based on SNRPC (Hsa)
- Snrpd1: implicated, IDA PMID:12571858 | implicated via orthology, IEA based on SNRPD1 (Hsa)
- Snrpd2: implicated via orthology, IEA based on SNRPD2 (Hsa)
- Snrpd2l: implicated via orthology, IEA based on SNRPD2 (Hsa)
- Snrpd3: implicated via orthology, IEA based on SNRPD3 (Hsa)
- Snrpd3l1: implicated via orthology, IEA based on SNRPD3 (Hsa)
- Sod2: implicated via orthology, IEA based on SOD2 (Hsa)
- Stat4: implicated via orthology, IEA based on STAT4 (Hsa)
- Tab2: marker via orthology, IEA based on TAB2 (Hsa)
- Tab3: marker via orthology, IEA based on TAB3 (Hsa)
- Tap1: implicated via orthology, IEA based on TAP1 (Hsa)
- Tap2: implicated via orthology, IEA based on TAP2 (Hsa)
- Tfpi: marker via orthology, IEA based on TFPI (Hsa)
- Thbd: marker via orthology, IEA based on THBD (Hsa)
- Tlr5: implicated via orthology, IEA based on TLR5 (Hsa)
- Tlr7 (toll-like receptor 7): implicated via orthology, IEA based on TLR7 (Hsa), Tlr7 (Mmu)
- Tlr9: implicated via orthology, IEA based on TLR9 (Hsa)
- Tnf: implicated via orthology, IEA based on TNF (Hsa)
- Tnfrsf13b: implicated via orthology, IEA based on Tnfrsf13b (Mmu)
- Tnfrsf1a: marker via orthology, IEA based on TNFRSF1A (Hsa)
- Tnfrsf1b: marker via orthology, IEA based on TNFRSF1B (Hsa) | implicated via orthology, IEA based on TNFRSF1B (Hsa)
- Traf3ip2: implicated via orthology, IEA based on Traf3ip2 (Mmu)
- Trex1: implicated via orthology, IEA based on TREX1 (Hsa)
- Unc93b1: implicated via orthology, IEA based on Unc93b1 (Mmu)
- Vcam1: marker via orthology, IEA based on VCAM1 (Hsa)
- Vim: implicated via orthology, IEA based on VIM (Hsa)

Further genes annotated to more specific terms (15):
- Snrpepl2 (small nuclear ribonucleoprotein polypeptide E like 2)
- Egf (epidermal growth factor)
- Otub1 (OTU deubiquitinase, ubiquitin aldehyde binding 1)
- Snrpel1 (small nuclear ribonucleoprotein polypeptide E like 1)
- Col1a1 (collagen type I alpha 1 chain)
- RT1-Ba (RT1 class II, locus Ba)
- Tnfrsf11b (TNF receptor superfamily member 11B)
- Itgam (integrin subunit alpha M)
- Mpo (myeloperoxidase)
- Apoc3 (apolipoprotein C3)
- Snrpe (small nuclear ribonucleoprotein polypeptide E)
- Csf1 (colony stimulating factor 1)
- Mir125a (microRNA 125a)
- Nr3c1 (nuclear receptor subfamily 3, group C, member 1)
- Otub1l1 (OTU deubiquitinase, ubiquitin aldehyde binding 1 like 1)

Disease: systemic lupus erythematosus
A lupus erythematosus that is an inflammation of connective tissue marked by skin rashes, joint pain and swelling, inflammation of the kidneys and inflammation of the tissue surrounding the heart.
Identifier: DOID:9074
Synonyms: disseminated lupus erythematosus; Libman Sacks disease; lupus erythematosus disseminatus; SLE; SLEH1; SLE - systemic lupus erythematosus
Parent terms: is a connective tissue disease; is a lupus erythematosus; is a Inflammation
Child terms with annotated genes: lupus nephritis (39)
